plastid large ribosomal subunit
Arabidopsis thaliana, Gene Ontology annotations

The larger of the two subunits of a plastid ribosome. Two sites on the ribosomal large subunit are involved in translation: the aminoacyl site (A site) and peptidyl site (P site).

Identifier: GO:0000311
Parent terms: is a organellar large ribosomal subunit; part of plastid ribosome
Aspect: cellular component
Evidence codes: ISS sequence or structural similarity; TAS traceable author statement

Genes annotated directly (6):
- RPL12-A (ribosomal protein L12-A): part of, ISS PMID:8125949
- RPL12-B (ribosomal protein L12-B): part of, ISS PMID:8125949
- RPL12-C (ribosomal protein L12-C): part of, ISS PMID:8125949
- RPL15 (ribosomal protein L15): part of, TAS PMID:1581570
- RPL4 (ribosomal protein L4): part of, TAS PMID:9461586
- RPL9 (ribosomal protein L9): part of, TAS PMID:1581570
